Organism: Gallus gallus
Source: Gene Ontology annotations
Aspect: biological process
Evidence codes: IEA electronic annotation

Genes annotated directly (2):
- IL12B (interleukin 12B): involved in, IEA
- PLA2G4A (phospholipase A2 group IVA): involved in, IEA

Further genes annotated to more specific terms (4):
- ARID5A (AT rich interactive domain 5A (MRF1-like))
- IL18R1 (interleukin 18 receptor 1)
- IL1RL2 (interleukin 1 receptor like 2)
- TBX21 (T-box transcription factor 21)

GO term: positive regulation of T-helper 1 type immune response
Any process that activates or increases the frequency, rate, or extent of a T-helper 1 type immune response.
Identifier: GO:0002827
Synonyms: up regulation of T-helper 1 type immune response; up-regulation of T-helper 1 type immune response; upregulation of T-helper 1 type immune response
Parent terms: is a positive regulation of adaptive immune response based on somatic recombination of immune receptors built from immunoglobulin superfamily domains; is a regulation of T-helper 1 type immune response
Regulates: positively regulates T-helper 1 type immune response
Child terms with annotated genes: positive regulation of T-helper 1 cell cytokine production (4)
